Disease: TANGO2-related metabolic encephalopathy and arrythmias
Species: Xenopus tropicalis
Database: Alliance of Genome Resources disease annotations
Description: A syndrome that is characterized by episodic metabolic degeneration affecting skeletal muscle, cardiac muscle, and the nervous system and that has material basis in homozygous or compound heterozygous mutation in the TANGO2 gene on chromosome 22q11.
Identifier: DOID:0081386
Synonyms: MECRCN; METABOLIC CRISES, RECURRENT, WITH RHABDOMYOLYSIS, CARDIAC ARRHYTHMIAS, AND NEURODEGENERATION; METABOLIC CRISES WITH RHABDOMYOLYSIS, CARDIAC ARRHYTHMIAS, AND NEURODEGENERATION; recurrent metabolic encephalomyopathic crises associated with rhabdomyolysis, cardiac arrhythmias, and neurodegeneration; RECURRENT METABOLIC ENCEPHALOMYOPATHIC CRISES-RHABDOMYOLYSIS-CARDIAC ARRHYTHMIA-INTELLECTUAL DISABILITY SYNDROME; Recurrent Metabolic Encephalomyopathic Crises with Rhabdomyolysis, Cardiac Arrhythmias, and Neurodegeneration
Parent terms: is a autosomal recessive disease; is a syndrome; is a neuroaxonal dystrophy; is a Cardiac Arrhythmias; is a Rhabdomyolysis; is a Metabolic Brain Diseases
Evidence codes: IEA electronic annotation

Associated genes (1):
- tango2 (transport and golgi organization 2 homolog): implicated via orthology, IEA based on TANGO2 (Hsa), Tango2 (Dme)
